OMIM Gene-Disease Associations
Organism: Homo sapiens
Source: Harmonizome
Disease- or phenotype-causing gene mutations for heritable human diseases or phenotypes curated from biomedical publications

mental retardation, anterior maxillary protrusion, and strabismus: SOBP
leber congenital amaurosis 18: PRPH2
acne inversa, familial, 3: PSEN1
dyserythropoietic anemia, congenital, type iv: KLF1
leukemia, acute lymphocytic: BCR
neuropathy, congenital hypomyelinating, 1: EGR2
dyskeratosis, hereditary benign intraepithelial: DKBI
{autism susceptibility 1}: AUTS1
hemolytic anemia due to hexokinase deficiency: HK1
spastic paraplegia 56, autosomal recessive: CYP2U1
[blood group, p1pk system, p phenotype]: A4GALT
{lung cancer susceptibility 2}: CHRNA3, CHRNA5
mitochondrial dna depletion syndrome 8b (mngie type): RRM2B
short stature: GHR, GHSR
  A height below that which is expected according to age and gender norms. Although there is no universally accepted definition of short stature, many refer to short stature as height more than 2 standard deviations below the mean for age and gender (or below the 3rd percentile for age and gender dependent norms). (Human Phenotype Ontology, HP_0004322)
{glioma susceptibility 7}: CCDC26
{multiple sclerosis, susceptibility to, 2}: MS2
deafness, autosomal recessive 84b: OTOGL
retinal nonattachment, nonsyndromic congenital: ATOH7
mental retardation, autosomal dominant 7: DYRK1A
?immunodeficiency 13: UNC119
hemangioblastoma, cerebellar, somatic: VHL
dystonia, juvenile-onset: ACTB
ciliary dyskinesia, primary, 19: DNAAF11
dentinogenesis imperfecta, shields type iii: DSPP
dentinogenesis imperfecta, shields type ii: DSPP
chromosome 8p11 myeloproliferative syndrome: SCLL
aortic aneurysm, familial thoracic 9: MFAP5
metaphyseal chondrodysplasia, schmid type: COL10A1
{dermatitis, atopic, susceptibility to, 6}: ATOD6
gitelman syndrome: SLC12A3
  OMIM mapping confirmed by DO. [SN]. (Human Disease Ontology, DOID_0050450)
